Organism: Homo sapiens
Source: Harmonizome dataset COMPARTMENTS Text-mining Protein Localization Evidence Scores
Set type: cellular component
Association: protein-cellular component associations from automated text-mining of biomedical literature
Measurement: association by text-mining

Genes (581):
FBLL1 NUCLEOLIN NPM1 UBTF POLI TP53 CDC14A COIL CDKN2A ENO2 MDM2 SYP NCAM1 KRT7 TOP1 CD68 SRSF2 CD5 KRT20 CD34 MLANA MYBBP1A ALK NOP58 RNASE1
FUT4 XPO1 NOP53 PCNA WRN CBS CD7 NOP2 SENP3 PTPRC EBNA1BP2 RRN3 NOP56 PES1 AFP CHGA HSPA4 ACP3 POLR1A CD19 HBA1 KLK3 HBA2 KRT5 ANG
RPL11 SURF6 NHP2 MKI67 RNASEH2A F8 CD33 EWSR1 WDR12 PTHLH BOP1 AMACR TFE3 UTP4 SENP5 B3GAT1 MYC TERT NPB RPL5 DDX56 DKC1 LYZ PDCD11 MIB1
NOL6 DNTT RPP38 BAZ2A CALB2 POP4 TG NOLC1 NOM1 DEDD TOP2B UTP18 CD38 HNRNPDL RNMT SUMO2 ALPP SBDS ALPG ALPL NOL7 HNRNPC SUMO3 PML WT1
POLR1G WDR46 PIP DDX47 DDX19B CCND1 NPM2 CD22 WNT10A RRS1 MLF1 ERBB2 TCOF1 NAT10 CD79A NUMA1 CSN1S1 MCRS1 GNL3L DHX15 NMD3 EIF6 CDK1 PDGFRA CD4
SYCP2L CDX2 ESR1 PINX1 UTP20 SNU13 TAT RPS9 TSPYL1 TTF1 NOAZFP MYOG GLB1 USP36 ISG20L2 ESPL1 G2E3 NYNRIN SIRT7 CD163 FH TSPYL2 NSUN2 TIA1 HSPA8
RBSN WDR43 GNL3 STK35 MPO KRT8 H4C14 H4C8 H4C4 H4C3 H4C12 H4C11 H4C9 H4C5 PRCC H4C2 H4C15 H4C1 H4C13 H4C6 H4C16 CERKL SMN2 MB RUVBL2
NPM3 RPL22 UTP15 TENT4B SUMO1 GFAP BMS1 MYCN CALCA KRT14 RBBP6 POMC ZFP1 FRG1 PTH RPS6 TCL1A SMARCA5 AR RRP1B UTP6 H3-7 PGR IGKV3-20 H3-3A
H3-3B GNL1 DHX9 BCL6 CNN1 MTDH GTPBP4 PAX8 MIDN ALB NIP7 PARP1 GNL2 TFIP11 MYB NOL8 PLK1 RPS19BP1 NUDT16 DDX21 TEX10 SHQ1 BYSL NME1-NME2 ZCCHC7
MPHOSPH6 TRMT10A DDX50 RASSF2 NKX2-1 PHAX GAST KHDRBS1 TOP3A ZNF135 LYAR GTPBP10 PTBP1 PRIMA1 CD6 RPL7A CDC14B CTCF POLR2F SMN1 USP28 HNRNPA1 IPPK TBP RPP14
RPF2 WDR18 RSL1D1 SP100 NRAS PPP1CA RAD52 MPHOSPH10 RPP25 FAM9B FAM9A RCL1 RAB28 LSG1 KIT DNAJB1 SRP19 CBX5 NUP98 SRSF9 PMEL LAS1L ATF1 ZCCHC9 NME2
HRAS IFI16 GEMIN4 LMNB1 RPS19 RASL11A NOL11 FGF3 FGF2 C6orf89 GARIN3 SMARCB1 ZCCHC8 ZNF106 RB1 AKAP10 POP5 DUX4L8 RAD9B RPP21 COPS9 FBXW7 PDIK1L DDX18 CHTOP
EXOSC5 DCAF13 KITLG SST PRKN H2BC9 H2BC26 H2BC18 H2BC5 H2BC7 H2BC4 H2BC1 RBM19 RIOX2 SECISBP2L NOL12 NGF PWP2 PHF8 DUX4L6 PAX2 MITF MDK FXR2 MDFIC
WDR36 DICER1 DDX5 RPS28 FXR1 NUTM1 RPP30 TMCO1 ITGAE NOL10 FAM9C BPNT1 HNRNPA2B1 SCARF2 RRP36 NAPSA RASL11B NOB1 MUC1 TTK ASPSCR1 POLR1E CDH16 INO80B MAFG
DNAH8 ZFP82 H2AX JUN CD99 TSPY1 NSA2 PUM3 DCAF17 INTS4 CD207 MGAM SIRT1 PRMT1 CALD1 TDP2 SPATS2L POLR2H KRAS JRK SLC36A4 SRSF1 INS RBM7 CASP3
TGFBR3 SLTM RBMY1B NANOG RBM28 CSH1 ERBB3 ADAR TSPY10 TSPY3 MYO16 TAF5 FSCN1 CCNB1 INHA ALG11 CA4 POU5F1B MARCHF7 NOP10 FOS UTP14A TAF8 FSCN3 CA3
FTSJ3 CSH2 SPIN1 CSNK2A1 PPID ODC1 SLBP NSUN5 ITGA2 DNASE1 ZCRB1 YPEL1 CTCFL NXT1 SAFB ZNF444 EXOSC8 PIN4 REXO4 LRRC8C ZMAT3 ESF1 FSCN2 MUC6 PHF23
MTOR PCNP GDF6 MYOD1 SNORA25 DNAJA1 NEIL3 SNRNP200 CALM3 CALM1 CALM2 ERH DDX12P XRN2 HAND1 CSNK2B PPY BRCA1 ATM MCM8 AP1M2 NTRK3 RPS25 AP2M1 DAXX
NR5A1 RPL22L1 PHF6 KRT19 TFEB DEDD2 POLR3G TAGLN ABT1 RRP1 N4BP1 DDX20 CDK2 PELP1 PFDN1 TOPORS RRAGA HSP90AA1 PKLR PTGER4 TCIM CDH1 TAX1BP3 HAVCR1 PTPA
BAX LGALS3 TAF1B SALL4 SENP1 HNRNPL MRPL3 KDM2B S100A9 SUV39H1 NOCT ANKRD28 EGFR RANGAP1 VCY1B VCY NLRP8 FTL DUSP23 PHF2 YPEL5 NUSAP1 FTH1 UAP1 SRP68
RPL7 MPHOSPH9 PWP1 P2RX5 POU5F1 MBD2 CAPN3 COMMD1 RBM4 CHEK1 RPP40 ZNF222 APTX CLEC3B CD52 URB2 RBM14 GCFC2 IPO5 RGS6 PLD4 ETV6 PPP1CB HBZ CYP21A2
PKM HSF1 ANXA9 SNHG29 RPL23 ZBTB16 RPL6 SRSF7 TAF1L GSTA3 DDX24 CDC73 GSTA2 GSTA4 GSTA1 BLOC1S4 PANK3 IL2RA PTEN CDCA4 TSPO HIVEP1 TBL3 NSD2 MARK4
TPR CDKN1A DDX6 SNRPC GCG REXO2 TNFRSF8 TERF1 NEK11 CRIP3 CDKN2AIP ESPN CBFA2T3 ZNF74 MET VCX VCX2 VCX3B HTT MUC2 SAXO6 DROSHA ARFGEF1 RPL39L MPZL2
EIF4E2 KPNA2 SRP72 VCX3A UBA2 RNASEH1

Gene list: nucleolus
A small, dense body one or more of which are present in the nucleus of eukaryotic cells. It is rich in RNA and protein, is not bounded by a limiting membrane, and is not seen during mitosis. Its prime function is the transcription of the nucleolar DNA into 45S ribosomal-precursor RNA, the processing of this RNA into 5.8S, 18S, and 28S components of ribosomal RNA, and the association of these components with 5S RNA and proteins synthesized outside the nucleolus. This association results in the formation of ribonucleoprotein precursors; these pass into the cytoplasm and mature into the 40S and 60S subunits of the ribosome. (Gene Ontology, GO_0005730)
